# HOXB1 (homeobox B1)

Organism: Homo sapiens
Source: ChEA3 tissue library, liver
Content: genes co-expressed with the factor in samples of this tissue

Co-expressed genes (300):
CRB2, ACTC1, PCDH8, SALL3, TMEM88, MSGN1, HAPLN1, IGLON5, HAND1, PLPPR3, DNM1P50, ZSCAN10, PODXL, VRTN, PTPN5, CD24P4, PTCH1, RPL7P1, PSKH2, GDF3, LIN28A, ZIC3, CFC1, TMEFF1, PMEL,
FZD8, DNAH2, SELENOV, SPTBN2, SLC7A3, GPR20, TBXT, CACNG7, MYH10, DNMT3B, ALOX15, TMEM235, SLC39A2, IGDCC3, APLNR, EFNB3, COL26A1, NID2, CTD-2224J9.8, RP11-810H18.1, VANGL2, NLRP2, CTB-167G5.7, CCKBR, DRD2,
FBN3, KCNQ2, SLC4A8, DOK4, APELA, MYL7, FIGNL2, WFIKKN1, TUB, SALL4, ANKRD63, ELOBP3, NCAN, SLC7A8, CDKN1C, LLGL1, NAALAD2, RP11-887P2.3, TBX20, FGFR1, GAL3ST3, SYTL5, ZNF516, BRSK1, RP11-747H12.4,
NKX2-3, PRDM6, MAGEB17, HIC2, COL23A1, TRIM71, FOXI3, ZNF423, ZFP42, TYRO3, TYRP1, SLC2A7, GPR148, ITM2C, COL18A1, LRATD2, SERPINB9, COLEC12, CYB5D1, LRRN2, DPY19L2P3, MSX2, HCN4, NXPH2, SVEP1,
PITX2, TUBB2B, PHF24, CCDC183, ZNF765, AC004062.2, NDRG4, EVX1, EFNB1, ATOH1, PHGDH, CCDC136, HOXB8, MACROH2A2, TMEM229A, SOX3, PTPN13, SYT6, FBLN1, TRIM6, PKP2, ASIC2, SPSB4, HNRNPA0, FSHR,
CKB, RP11-168P6.2, TOP3A, RAB11FIP3, EPHB3, NMRK2, TNNT1, RCOR2, PPP2R1A, RP11-371A22.1, CERS1, ANKS1A, TNNI1, CDX2, NLGN2, KIF26B, AC104131.1, MYCN, TET1, RP11-1348G14.6, RSPO2, SERPINH1P1, PJA1, PLPPR5, GATA6,
RP11-490H24.5, FSCN1, ADAM19, ADGRA2, ADAMTS7, ARID3B, LL22NC03-75A1.9, RAB4B-EGLN2, KMT5C, DSP, OR7E35P, MAB21L2, TPM3P9, BUB1B-PAK6, FAM171A2, MEIS3, IGF2BP1, KLF2P1, SMARCA4, NISCH, SBK1, CPSF1, RPS24P14, RP11-805F19.4, MEX3D,
CYP4F27P, FREM1, SMAD9, LAMA5, ST8SIA2, DAG1, ATP7B, SP6, SV2A, CRACD, HMX1, RP11-751L19.1, GALNT8, APLP2, KIF1A, RP5-1022E24.6, KCNN1, CASKIN1, FBXL19, RP11-415I12.2, SLC16A3, ALPK3, PAK4, CTB-60B18.23, PHF21B,
CPZ, CIB2, RP11-231C18.3, JPH3, MDFI, NR6A1, ARID3A, CTSV, SDK1, CRIPTOP7, SSC4D, SYNGAP1, ZNF611, IGSF3, MID1IP1, HTR1E, TMEM98, SPINDOC, MEGF8, OR4E1, SLC2A3, RIMBP2, SERPINH1, RIMS3, OR10AG1,
IGDCC4, LAMB1, TUBB, TMEM200B, PRTG, FAR2P1, SPIN4, NLGN4X, TLN2, TENM4, ISYNA1, CTD-2135J3.4, GRIP1, LRP4, LAMA1, RP11-831H9.11, FRAS1, AL121578.5, RPL31P13, SIPA1L2, EEF2, FGD1, WNT8A, ARHGAP28, NXN,
CATSPERG, CTB-147C22.3, IGF2, CDH3, FOXH1, CRYGEP, WWC3, RP5-877J2.1, TUBB4A, GAREM2, MEX3A, SACK1F, VAT1, FAR2P4, USP11, CPAMD8, AC092170.1, RP11-973N13.2, SOX12, CARM1, DIO3, BMF, SIRAL2, NT5DC2, MEIS3P2,
GRIK3, FAM157A, PTPRS, CTB-50L17.10, LRRC4B, AC006022.4, SEPTIN8, OR10V2P, ZNRF2P3, ADGRL1, ABL1, GATA5, EPHA6, MRGPRX1, FASN, ZNF813, AHNAK, NLRP7, PI4KAP2, CCDC57, RP11-655M14.14, CTC-512J12.6, RP1-85D24.2, ZIC2, FLII
